Organism: Canis lupus familiaris
Source: Gene Ontology annotations
Aspect: biological process
Evidence codes: IBA biological aspect of ancestor; IEA electronic annotation

Genes annotated directly (3):
- A0A8I3N0C6: involved in, IBA; IEA
- A0A8I3P426: involved in, IEA
- PECR (peroxisomal trans-2-enoyl-CoA reductase): involved in, IBA; IEA

GO term: phytol metabolic process
The chemical reactions and pathways involving phytol, (2E,7R,11R)-3,7,11,15-tetramethylhexadec-2-en-1-ol.
Identifier: GO:0033306
Synonyms: phytol metabolism
Parent terms: is a diterpenoid metabolic process; is a primary alcohol metabolic process; is a fatty alcohol metabolic process
